snRNA methyltransferase activity
Sus scrofa, Gene Ontology annotations

Catalysis of the transfer of a methyl group from a donor to a nucleoside residue in an snRNA molecule.

Identifier: GO:0106346
Parent terms: is a RNA methyltransferase activity
Child terms with annotated genes: U6 snRNA (adenine(43)-N6)-methyltransferase activity (1)
Aspect: molecular function
Evidence codes: IEA electronic annotation

Genes annotated directly (1):
- THUMPD2 (THUMP domain containing 2): enables, IEA

Further genes annotated to more specific terms (1):
METTL16
